Organism: Caenorhabditis elegans
Source: Gene Ontology annotations
Aspect: molecular function
Evidence codes: IBA biological aspect of ancestor

Genes annotated directly (2):
- alh-11: enables, IBA
- alh-12: enables, IBA

GO term: aminobutyraldehyde dehydrogenase (NAD+) activity
Catalysis of the reaction: 4-aminobutanal + NAD+ + H2O = 4-aminobutanoate + NADH + 2 H+.
Identifier: GO:0019145
Parent terms: is a aldehyde dehydrogenase (NAD+) activity
